BIO-7488
Homo sapiens, Probes & Drugs

Targets (5):
- IRAK4 (interleukin 1 receptor associated kinase 4): inhibitor; biochemical pActivity 9.22
- PDE4A (phosphodiesterase 4A): biochemical pActivity 5.8
- PDE4B (phosphodiesterase 4B): biochemical pActivity 5.8
- PDE4C (phosphodiesterase 4C): biochemical pActivity 5.8
- PDE4D (phosphodiesterase 4D): biochemical pActivity 5.8
